DNA replication preinitiation complex
Danio rerio, Gene Ontology annotations

A protein-DNA complex assembled at eukaryotic DNA replication origins immediately prior to the initiation of DNA replication. The preinitiation complex is formed by the assembly of additional proteins onto an existing prereplicative complex. In budding yeast, the additional proteins might include Cdc45p, Sld2p, Sld3p, Dpb11p, DNA polymerases, and others; in fission yeast the GINS complex is present.

Identifier: GO:0031261
Synonyms: pre-IC
Parent terms: is a protein-DNA complex; is a nuclear protein-containing complex; part of nucleoplasm
Child terms with annotated genes: GINS complex (1)
Aspect: cellular component
Evidence codes: IBA biological aspect of ancestor

Genes annotated directly (2):
- orc3 (origin recognition complex, subunit 3): part of, IBA
- cdc45 (CDC45 cell division cycle 45 homolog (S. cerevisiae)): part of, IBA

Further genes annotated to more specific terms (1):
- gins4 (GINS complex subunit 4 (Sld5 homolog))
